Organism: Homo sapiens
Source: Harmonizome dataset NURSA Protein Complexes
Set type: protein complex
Association: protein-protein complex associations by identification of protein in complex recovered using IP-MS
Measurement: protein complex by immuno-precipitation followed by mass spectrometry

Genes (36):
- ACTB (actin beta)
- B3GLCT (beta 3-glucosyltransferase)
- DCD (dermcidin)
- DDX5 (DEAD-box helicase 5)
- DSG1 (desmoglein 1)
- DSP (desmoplakin)
- EEF1A1 (eukaryotic translation elongation factor 1 alpha 1)
- EEF1A2 (eukaryotic translation elongation factor 1 alpha 2)
- ELAVL1 (ELAV like RNA binding protein 1)
- HK1 (hexokinase 1)
- HNRNPC (heterogeneous nuclear ribonucleoprotein C)
- HNRNPM (heterogeneous nuclear ribonucleoprotein M)
- HSPA1B (heat shock protein family A (Hsp70) member 1B)
- HSPA5 (heat shock protein family A (Hsp70) member 5)
- HSPA6 (heat shock protein family A (Hsp70) member 6)
- HSPA8 (heat shock protein family A (Hsp70) member 8)
- JUP (junction plakoglobin)
- KIAA0513 (KIAA0513)
- LMNA (lamin A/C)
- NUMA1 (nuclear mitotic apparatus protein 1)
- PUM1 (pumilio RNA binding family member 1)
- PUM2 (pumilio RNA binding family member 2)
- RFC4 (replication factor C subunit 4)
- RPL10A (ribosomal protein L10a)
- RPL11 (ribosomal protein L11)
- RPLP2 (ribosomal protein lateral stalk subunit P2)
- RPS25 (ribosomal protein S25)
- TARDBP (TAR DNA binding protein)
- TRIP13 (thyroid hormone receptor interactor 13)
- TUBA1B (tubulin alpha 1b)
- TUBA3E (tubulin alpha 3e)
- TUBA4A (tubulin alpha 4a)
- TUBB (tubulin beta class I)
- TUBB4B (tubulin beta 4B class IVb)
- U2AF1 (U2 small nuclear RNA auxiliary factor 1)
- VIM (vimentin)

Set: SC-8405 (NFATC3)
